microRNA: mmu-miR-3064-3p
Species: Mus musculus
Database: DIANA-TarBase v9

Targets supported by HITS-CLIP (3):
Rap1a, Pnisr, Tln1

Targets supported by qCLASH (1):
Ddx5
